Organism: Danio rerio
Source: Alliance of Genome Resources curated wild-type expression
Aspect: zebrafish anatomy

Genes expressed here (11):
- crestin (crestin): (Pharyngula:Prim-5, RNA in situ) PMID:39297504; (Pharyngula:Prim-25, RNA in situ) PMID:39297504; 4 more
- gfra1a (gdnf family receptor alpha 1a): (Pharyngula:Prim-25, RNA in situ) PMID:14660438
- gfra1b (gdnf family receptor alpha 1b): (Pharyngula:Prim-25, RNA in situ) PMID:14660438
- sox10 (SRY-box transcription factor 10): (Segmentation:10-13 somites, RNA in situ) PMID:27418670
- mycn (MYCN proto-oncogene, bHLH transcription factor): (Segmentation:14-19 somites, RNA in situ) PMID:34365742; (Pharyngula:Prim-5, RNA in situ) PMID:34365742
- msx1b (muscle segment homeobox 1b): (Pharyngula:Prim-5, RNA in situ) PMID:39297504; (Pharyngula:Prim-25, RNA in situ) PMID:39297504
- ret (ret proto-oncogene receptor tyrosine kinase): (Pharyngula:Prim-25, RNA in situ) PMID:14660438
- hoxb3a (homeobox B3a): (Pharyngula:Prim-5, RNA in situ) PMID:11688558
- dlx2a (distal-less homeobox 2a): (Segmentation:14-19 somites, RNA in situ) PMID:12538519
- chaf1a (chromatin assembly factor 1, subunit A (p150)): (Segmentation:14-19 somites, RNA in situ) PMID:34365742; (Pharyngula:Prim-5, RNA in situ) PMID:34365742
- zeb2b (zinc finger E-box binding homeobox 2b): (Pharyngula:Prim-5, RNA in situ) PMID:18351671

Structure: vagal neural crest
Vagal neural crest is adjacent to the first seven somites gives rise to both ganglionic and ectomesenchymal derivatives.
Identifier: ZFA:0000818
Synonyms: post-otic neural crest
Parent terms: is a neural crest
